Organism: Mus musculus
Source: miEAA, miRTarBase mature

microRNAs (3):
mmu-miR-26a-5p mmu-miR-149-5p mmu-miR-223-3p

microRNA set: Mob1a
